Organism: Rattus norvegicus
Source: Institute of Bioinformatics, Enrichment Map gene sets
Note: members projected from human orthologs

Genes (71):
Rhoa, Gsk3a, Jup, Wnt3, Tcf7l2, Ppp1ca, Ctnnb1, Dkk1, Lef1, Wnt4, Lrp1, Ror1, Akt1, Fzd9, Tcf4, Nlk, Lrp5, Cdk6, Map3k7, Prkca, Daam1, Mesd, Gsk3b, Chd7, Jun,
Fzd5, Wnt2, Ilk, Wnt5a, Pin1, Yes1, Dvl1, Arhgef4, Sfrp2, Cdh1, Csnk1a1, Frzb, Rac1, Fzd6, Ywhab, Fzd4, Apc, Prkcg, Prkaca, Rspo1, Ccnd1, Mark2, Nfatc2, Wnt7a, Pip5k1b,
Mapk8, Dixdc1, Ppp2ca, Fzd8, Axin1, Smad1, Pi4k2a, Fzd1, Lrp6, Pax2, Gpc3, Ror2, Sfrp1, Arrb2, Prkcd, Kremen1, Wnt1, Wnt3a, Dvl3, Prkcb, Ctbp1

Pathway: Wnt
